Relations of Homo sapiens LYSMD4 in curated interaction databases, through Pathway Commons

LYSMD4 interacts with DDX39A (BioGRID) [PMID 32393512]; SAR1A (BioGRID) [PMID 35844135]; SAR1B (BioGRID) [PMID 35844135].